Organism: Homo sapiens
Source: Harmonizome dataset Phosphosite Textmining Biological Term Annotations
Set type: biological term
Association: protein-biological term associations by occurrence of biological term in abstracts of publications describing phosphosite on protein
Measurement: association by text-mining

Genes (74):
- ATM (ATM serine/threonine kinase)
- AURKA (aurora kinase A)
- AURKB (aurora kinase B)
- AURKC (aurora kinase C)
- BCL2L1 (BCL2 like 1)
- BIRC5 (baculoviral IAP repeat containing 5)
- BORA (BORA aurora kinase A activator)
- BRCA1 (BRCA1 DNA repair associated)
- BUB1B (BUB1 mitotic checkpoint serine/threonine kinase B)
- CCNB1 (cyclin B1)
- CDC25C (cell division cycle 25C)
- CDCA8 (cell division cycle associated 8)
- CDK1 (cyclin dependent kinase 1)
- CENPA (centromere protein A)
- CETN2 (centrin 2)
- CFL1 (cofilin 1)
- CHEK1 (checkpoint kinase 1)
- CHEK2 (checkpoint kinase 2)
- CKAP2 (cytoskeleton associated protein 2)
- CLIP1 (CAP-Gly domain containing linker protein 1)
- CPEB1 (cytoplasmic polyadenylation element binding protein 1)
- DAB2 (DAB adaptor protein 2)
- DCTN1 (dynactin subunit 1)
- DIAPH2 (diaphanous related formin 2)
- DNM2 (dynamin 2)
- DYNC1LI1 (dynein cytoplasmic 1 light intermediate chain 1)
- ECT2 (epithelial cell transforming 2)
- ELK1 (ETS transcription factor ELK1)
- ERCC6L (ERCC excision repair 6 like DNA helicase)
- ESPL1 (extra spindle pole bodies like 1, separase)
- FADD (Fas associated via death domain)
- FBXO43 (F-box protein 43)
- GFAP (glial fibrillary acidic protein)
- GOLGA2 (golgin A2)
- GORASP1 (golgi reassembly stacking protein 1)
- GPSM2 (G protein signaling modulator 2)
- H1-2 (H1.2 linker histone, cluster member)
- H1-5 (H1.5 linker histone, cluster member)
- H2AC4 (H2A clustered histone 4)
- H2AX (H2A.X variant histone)
- H2BC15 (H2B clustered histone 15)
- H3-3A (H3.3 histone A)
- H3C1 (H3 clustered histone 1)
- HAUS8 (HAUS augmin like complex subunit 8)
- HMGA1 (high mobility group AT-hook 1)
- HSF1 (heat shock transcription factor 1)
- INCENP (inner centromere protein)
- KIF22 (kinesin family member 22)
- KIF23 (kinesin family member 23)
- KMT5A (lysine methyltransferase 5A)
- MAD2L1 (mitotic arrest deficient 2 like 1)
- MOS (MOS proto-oncogene, serine/threonine kinase)
- NDC80 (NDC80 kinetochore complex component)
- NPAT (nuclear protein, coactivator of histone transcription)
- NUMA1 (nuclear mitotic apparatus protein 1)
- PAK1 (p21 (RAC1) activated kinase 1)
- PLK1 (polo like kinase 1)
- PPP1CA (protein phosphatase 1 catalytic subunit alpha)
- PRC1 (protein regulator of cytokinesis 1)
- RAB11FIP3 (RAB11 family interacting protein 3)
- RCC1 (regulator of chromosome condensation 1)
- RIOK2 (RIO kinase 2)
- SPAG5 (sperm associated antigen 5)
- STMN1 (stathmin 1)
- TERF2 (telomeric repeat binding factor 2)
- TEX14 (testis expressed 14, intercellular bridge forming factor)
- TLK1 (tousled like kinase 1)
- TOP2A (DNA topoisomerase II alpha)
- TP53 (tumor protein p53)
- TPT1 (tumor protein, translationally-controlled 1)
- TTK (TTK protein kinase)
- VIM (vimentin)
- WEE2 (WEE2 oocyte meiosis inhibiting kinase)
- ZWINT (ZW10 interacting kinetochore protein)

Gene set: metaphase
The cell cycle phase, following prophase or prometaphase in higher eukaryotes, during which chromosomes become aligned on the equatorial plate of the cell. (Gene Ontology, GO_0051323)
